Organism: Homo sapiens
Source: Harmonizome dataset COMPARTMENTS Experimental Protein Localization Evidence Scores (part 1 of 2)
Set type: cellular component
Association: protein-cellular component associations by integrating evidence from experimental studies
Measurement: association by data aggregation

Genes (6238):
MAP1B, RRP1, GOLGB1, NASP, HNRNPM, GOLM2, ZFPL1, SRRM1, RPA2, SLTM, CANX, BTF3, GRSF1, BCAP31, NOLC1, GORASP2, RRP1B, SCAF4, KTN1, THRAP3, G3BP2, SON, PDIA3, GOLGA2, KHDRBS1,
TUFM, CARS1, SF3A1, PABPC4, SERBP1, CS, HSPA9, NR1D2, PCNT, SAFB, SMARCC1, HSPD1, USP10, FXR1, CHCHD2, NUDC, HDGF, SNW1, GPKOW, KRI1, HNRNPK, HNRNPC, CALB2, HBP1, GATAD2A,
HDAC1, PDCL3, CFAP410, SARNP, ATP5F1B, CMTM2, DIABLO, BARHL2, KIF4B, KIF4A, PRPF4, TMPO, NOP58, SHMT2, JUN, NCAPH, NONO, TKT, RALY, CAST, GCN1, DTNBP1, HNRNPUL1, KIF11, TMEM87A,
NELFA, RCN2, PRPF19, TPR, TOMM20, NUMA1, GOPC, UTP6, PSMF1, CACYBP, SP1, ZC3H15, CREB1, API5, LGALS1, HSP90B1, ACAT1, DDX21, PRPF40A, RECQL, S100A6, NES, MTA2, ETFA, ETFB,
EIF4G2, EIF4G1, KIF20A, SDF4, PPP1R8, TOMM70, EBNA1BP2, SCAF8, KHSRP, LRPPRC, HP1BP3, APOA4, LRRC59, PHB2, LUC7L3, MCM4, SART1, MDH2, COX20, DDX42, CCN4, RNH1, MRPL45, QRICH1, SEPTIN9,
ST13, RBM12, SOX9, TRAP1, CRYAB, AKAP1, CDK5RAP2, DNMT3A, ARGLU1, CCNT1, RRBP1, PPM1G, ATF7IP, CNTN5, CFAP97, PDS5A, PDS5B, ADPRS, TCOF1, ITGAE, NLRP14, PHACTR3, RAD9A, ERGIC1, GSDMC,
CAMKK2, CAMKK1, LPCAT2, LPCAT1, DLEC1, ALPL, ETHE1, PSMB3, VPS13A, TMEM165, KRR1, ZNF830, SUGCT, DENND2B, ST7, LIF, RPL12, FUBP1, MTARC2, TTC27, OBSCN, SORBS2, PDSS2, FKBP14, BCLAF1,
MAP1S, EPB41L3, PCNA, PCNP, ILF2, LMX1A, TGS1, G3BP1, PCSK7, CNRIP1, SKA1, PPP1R13B, JPT2, XRCC1, OPTN, BPNT1, SERPINB5, KLHDC3, RIPK2, PDCL, ACTN1, BEX3, ACTN4, EZR, SPDL1,
KYAT1, COX5B, SLC35F4, MMAA, ALG5, RDM1, ZNF655, ZNF384, PC, CFAP157, LGMN, APEH, SLC25A31, RIMKLA, STOM, SMU1, MPHOSPH10, ANAPC2, ANAPC4, PSMD10, EXOSC10, CALU, RFC2, TRIM8, TRIM3,
DCXR, THRA, FMR1, CALCOCO1, CALCOCO2, MRPS9, SOS1, GNMT, SMARCC2, YBX1, YBX3, RIF1, FRYL, HNRNPA0, CTSB, CTSF, EMD, PDPR, TMEM94, UBA3, UBA1, PHF20, GLUL, POGZ, IP6K1,
NFKBIE, USP14, SUPT5H, FXR2, RHBDD3, KLC4, CHCHD3, ZNF519, ZNF514, NDE1, PLPBP, INTS10, TXN2, YWHAE, CHST12, PLD1, SCO1, BCORL1, DBR1, RUSC1, CAMSAP1, RBM26, RBM27, RBM25, RBM22,
EPHA6, LSMEM1, RRM1, TXNL1, SRSF11, NECTIN3, GFM2, DCTN6, KCMF1, USP36, TEFM, HNRNPR, CLYBL, MAP4, DAAM1, PDHX, AARS1, PPHLN1, FAHD1, UBTF, CDCA2, RELA, ZNF592, ZNF598, GLO1,
TTC19, EPG5, WAPL, AADAT, PCM1, RTRAF, TUT4, TACO1, PHF3, BMS1, DOCK2, PPP1R14A, OCIAD2, TEKT2, FOS, SEC14L5, IL18, VPS26C, LTA4H, AKR1B1, NUP153, MAPK1, MAPK6, SYAP1, CCDC181,
GPRIN2, DDHD2, RAB29, CSRNP2, BUB3, TMEM131, INPP4B, RPS25, RPS20, RPS21, GLG1, CAGE1, USF3, VHL, CDKN3, KCTD20, APBB1, APBB2, WDR3, WDR1, DIAPH3, ACOD1, ATP6V1E1, DDI2, RFC5,
CBX5, ERCC3, ERCC5, PFKM, OXA1L, CKAP5, ITSN1, PCMT1, SH2D4A, PHAF1, ARG1, ABL1, FASN, HNRNPD, KCNF1, CTBP1, CD99L2, EPS15L1, GART, GARS1, TCIRG1, YRDC, ABTB1, RPS6KB1, POLR3E,
POLR3B, POLR3C, GLT1D1, SCRN2, SLC6A14, HMGCS1, CALHM3, ACO2, TMEM69, IGFALS, PDXDC1, ZNF544, RARS1, PCYT2, PTGES3, CCAR1, C3orf18, TIGD1, TIGD7, NOP14, EPRS1, SCML1, CDHR3, NOP53, ZNF789,
CNKSR1, CNKSR3, TBC1D12, CACTIN, TTI2, AHR, LAPTM4A, UHRF2, KNL1, FAM50A, AAMDC, FHL2, FTH1, KLHL7, SYNE2, UBQLN2, FLNA, PRKCSH, PSMD8, PSMD4, PSMD7, TCEANC, HDAC2, HDAC9, CMC2,
HDHD5, CEBPE, ATP2C1, RARG, RSL1D1, NMT1, ODF2L, PLAA, ZC3H14, RNF111, ZC3H18, DHX9, B2M, NOP2, LRPAP1, MUS81, PLRG1, ADNP, PUM3, SECISBP2L, ZNF3, CDR2L, BRD1, ZSCAN1, VIL1,
SUPT20H, SRRM2, ARHGAP28, GALK1, SCAF11, GNA12, OGDH, H3-3A, LRRC41, LRRC46, FNDC1, PWWP2B, ODAD3, KASH5, CITED2, NANS, CGRRF1, RPA1, REC8, CHMP2B, NCAPG2, FOXP1, YAF2, VCF2, CCDC59,
FBXO38, ACBD3, ACBD5, RNF19B, CCDC6, WDHD1, LMNB1, MRPS28, MRPS22, ZNHIT6, ATP5ME, ME2, CLPP, CLPB, NHERF1, KRT13, MEPCE, KCNC2, COL11A1, FUS, SMARCE1, CLK4, LYSMD3, SPATA32, PRP4K,
ZNF470, KPNA5, FRS3, B4GALT1, PPP2R1B, HSPB1, TAF7, TAF5, TAF1, TSPAN33, PDCD5, HDLBP, ARFGEF1, KARS1, PDCD11, ATP5IF1, VAPB, VAPA, CFAP95, PRPF8, BAG2, BAG3, NAP1L1, FZD6, USO1,
TARBP1, PSPC1, PTPA, TBC1D23, AK1, TBCB, SLC24A1, EXOSC9, NOC2L, IFI16, LRRFIP1, TFIP11, SUN2, H3C10, USP22, CARD8, PARN, DDX5, DDX1, ZNF217, IPO5, NIFK, RAD21, JPH4, SLITRK3,
TST, ARMCX3, FUT8, SFN, NOP56, LTAP1, PIN1, ZC3H4, NUP88, APOL6, LCP1, TESK2, PKM, H3-4, CEP170, NCAPG, MIS18A, CD81, BNIP3L, HARS2, PTBP1, CACNA2D3, LONP1, RCC1, GRAP2,
NDUFAF1, NDUFAF2, MAVS, FOXP3, DNAJB4, EVC, TJAP1, UQCRQ, PTPN1, C10orf95, AKAP8L, PSMA5, SYNRG, UBR2, ZNF821, LRIG3, ZNF317, TEX35, GSTP1, FAM114A2, AHSA1, TOMM6, MCRS1, TGM2, EIF3I,
EIF3E, EIF3F, MKKS, DIDO1, POLR1F, ATP6V1C1, PPP1R37, RBM8A, TTF1, ANXA1, ANXA3, PYGL, PGM2, CDC27, CDC26, BICRAL, SLC38A10, ESF1, USPL1, ZC3HAV1L, TARDBP, IFT54, MMP15, CDAN1, GPRC5A,
TSC1, AMACR, CALD1, CSTF2, SYMPK, UCHL1, FLNB, ICA1L, TXN, EPS15, PRCC, ACAP2, LPP, GALNT2, WDR27, IGF2BP2, KIF1C, NSFL1C, R3HCC1, BOD1L1, PJVK, ASMTL, UPF3B, XPO5, SESN2,
MSL1, TBL3, PDE8A, MED8, AFP, TET2, PRDX4, PRDX1, AXIN2, ACADM, ACAD9, SMARCB1, FXYD5, TSC2, RCN1, OGFOD2, RASGRF1, NCS1, POLR1A, ECHS1, SUGP1, EEF1AKMT3, PFKFB3, SETD5, RRM2B,
TP53, FARS2, RBFOX2, FBXL4, PITRM1, TOMM22, ERAP2, IDH3B, FLOT2, SERHL2, BSDC1, EXOC7, EXOC4, SSH3, ZNF766, ANKRD40, RBM33, RBM38, MCMBP, SLC10A3, FAM9B, SPAG9, POFUT3, TMEM132C, TMEM39A,
HIC2, ZNF263, MRM2, IBTK, RAD51, INTS6, INTS4, INTS8, MPP3, SPTB, SURF2, SURF6, CCDC136, VPS50, MAP2K4, BDNF, KDM5D, GYS1, ETV4, IKZF3, CPLANE2, CDR2, LUZP1, GOLIM4, THSD1,
DPYSL2, TMC3, MLF2, CFLAR, RSPH3, LARP4B, KIAA1191, VCP, PBX1, MRPL28, CHD1L, TSHZ1, DGLUCY, DENND6B, CTPS1, WRAP53, CEP126, TTC1, MCPH1, GRPEL1, BRF2, RRP15, CMTR1, ERC1, CDK16,
GINM1, TBC1D4, SPEN, GNAS, PTCD3, UBE2I, WWC1, RNF6, RNF2, LARP4, LMLN, ZNF695, RUVBL1, TIMMDC1, ZNF347, NUDT15, LGI3, TBC1D22B, BRCA2, SUSD6, GTPBP4, GTPBP8, PLK4, POLQ, SMS,
PCGF5, MAGED1, STC2, SGTA, TRIM46, TRIM42, HMGN3, CPSF6, GCC1, ZNF354B, WWTR1, SGO2, GABPA, TIMM9, KCNE5, ADAMTS20, CIC, MTA1, BACH1, RPS6KA2, CD74, NQO1, CANT1, IGF2BP3, TDRKH,
PER3, RPUSD3, CTDP1, FSCN1, NLRP10, SMCR8, ZSCAN20, ABHD14A, ASCC3, TACC1, TACC3, KIF20B, MKI67, RPL35, RPL30, ATF1, ATF2, GPI, SNRNP27, SAMM50, WRNIP1, EPS8, DNTTIP2, GADL1, HAS3,
NAA16, UBE2C, EIF5, MKX, HIBADH, ADGB, HDIP1, TNFAIP1, ANKRD34A, ARHGEF10, PRMT2IP, RBM6, RBM5, COA3, FBLN1, TOP6BL, ZNF185, MRE11, BORCS5, ALPK2, FLII, ARHGAP11A, SFXN3, CCT8, CTNNB1,
DLAT, FABP2, SEC61B, DOCK3, EP300, PPP4R3A, MED12, EIF5A, RAF1, CLCC1, HEXIM1, MSN, DRAP1, ZNF48, CDC45, RCCD1, NUDT6, MEF2D, RPLP1, SLC16A3, PQBP1, LRCH3, GARIN2, OGG1, FAM174C,
FASTKD4, RNF44, NCOR2, NCOR1, CCN2, HADHA, FAM3C, MICOS10, SHC2, PSMC6, MARCHF7, ZNF800, NME8, MATR3, MCM7, MCM6, MCM2, TMF1, WTAP, C8orf48, P4HA2, P4HA1, MRPL50, NF2, ATXN2,
SYNJ2BP, KPTN, NIBAN2, SNRPA1, USF1, TBX19, CCNB1, LIMA1, TCF7L2, DDO, CASP8, AKT3, SPACA9, LINC02693, HROB, BLZF1, TNKS, PDLIM7, PDLIM3, BKGD, QKI, PPFIA1, RTN4, HGS, RAMAC,
KIAA1671, RPAP3, OSBP, FIRRM, CRBN, SPATA31F1, SRFBP1, HOMER3, BTD, ATXN2L, PRMT5, THAP11, FLYWCH1, ADA, H2AC8, CELF1, PLCG1, GNL2, MTDH, MADD, SLC46A1, ZNF200, PASK, GLYR1, PALB2,
NSMAF, BPGM, CEP63, MRPL41, TSPOAP1, SLC26A8, TRIP4, ARFGAP2, NPM1, ESS2, BYSL, VWA5B1, BNIP3, EGFR, WDR81, USP25, USP24, ADAMTS1, ARHGEF1, TERF2IP, C1orf56, ZNF507, RACGAP1, ZBTB2, CUL4B,
IMMT, SLC60A2, MAPRE1, RNF216, ENAH, MED24, SEPTIN2, YARS1, ALDH4A1, HMGXB3, LAX1, ZCCHC8, ZCCHC7, TUT7, CHADL, ARID3B, AKT1S1, PLEC, FNBP1, FNBP4, APOOL, NR3C1, RBM10, RBM17, RBM15,
MVP, CYB5R3, RBBP6, SOX6, TGOLN2, ARHGEF40, STAU2, CRTC2, CD2, RPL22L1, GOLGA1, GOLGA3, GOLGA4, GOLGA5, ZNF287, RAD23B, RCOR1, LDHB, DNM1L, AIP, LRGUK, XPNPEP1, EIF2B2, EIF2B3, MYBL1,
MYBL2, SRPX2, SRSF7, SRSF6, TIPARP, PLPP4, ZNF326, PIGY, ATG2B, SWT1, CRYZ, AKAP4, AKAP8, AKAP9, DNAJC8, DNAJC2, MECP2, CDK5RAP3, BAD, NUCLEOLIN, NCSTN, ARHGDIA, TANC2, ERBB2, SHC1,
AHNAK, FRMD5, FRMD6, DPF2, GPALPP1, GMEB1, DIPK1A, ZRANB3, ZRANB2, AAK1, SNRPA, PRKAG2, ZDHHC18, DNAI1, HINT1, MOSPD3, HDX, ARFGAP1, U2AF1, U2AF2, ACTL9, TXLNG, RALGPS2, MIER1, PPP2R5D,
PPP2R5E, CAPN14, SYNJ2, CDX2, OAS3, CCDC81, POMP, RPS10, RPS14, PTPRE, IFT20, GAPVD1, DMPK, RC3H1, WDR37, WDR31, MBD4, REXO1, SLC25A13, CCDC15, ZNF280A, COX6B1, IRF9, ZBTB11, SERTAD2,
SERTAD4, BID, PPP1R42, PARK7, FOSL2, IDH3A, VIM, FBXO44, AGA, CSDE1, COL1A1, CD44, NSDHL, SUB1, CLGN, FCER2, MEOX1, HSP90AB1, POLR2F, POLR2A, ITFG1, SIN3A, TAB3, TAB1, ANKIB1,
AMPH, SIM2, ICE2, PRKCA, PPIL2, YJU2, RPL14, TOMM34, RPL10, RPL19, GPATCH1, MORF4L2, TBL1XR1, PI4K2B, UBXN7, ANLN, SSBP1, SF3A3, ZNF23, RANBP3, CAPRIN1, SLC9A5, PLCB3, COG6, PAK1IP1,
MNAT1, CREB3L1, DUS2, IWS1, OSCP1, RNF20, MARS1, CNOT3, RNMT, CCDC124, DTYMK, TCF20, PSME3, MTFR1L, CDKN2A, CYP4V2, ZNF862, GSR, XRN2, PABPC1, KIAA0586, PCK2, THOC1, WIPF2, RBM48,
PPM1K, GINS3, AP3B2, SPAG7, NFKBIA, NUCB2, IL1R2, CDC50A, SAMD15, FMR1NB, DDX18, ARMC10, TERB2, COPE, PM20D2, GPR132, HAL, RESF1, LRRC71, RAI14, PNPLA1, SFPQ, WBP11, TMEM115, MYO18A,
WDR93, SOAT1, SMC5, LTV1, ANKRD13A, SLC41A3, TXNRD1, MCM3, CCDC47, CCDC40, COASY, CDKL5, CDKL3, PCMTD1, CARMIL1, TOR1AIP1, KIFAP3, LAMTOR1, STRN3, GPSM2, ANAPC16, ANAPC11, PILRB, HADH, KGD4,
MRPS30, TAF15, FH, NKAP, CSK, CLOCK, KAT6A, TYW3, SPATA20, SCAMP2, GOLM1, HSP90AA1, RAB3C, PDCD6IP, ACTL6B, HSPA6, HSPA5, LIFR, KHDC4, CEP89, SRPK1, SRPK2, PES1, TMEM44, TMEM43,
GCA, NUTF2, PRPF40B, SEPHS1, PAPOLA, ZSCAN30, CYP51A1, FSAF1, IARS2, USP47, RPS6, RPS8, RPL24, ATG7, ZMYM3, GTF2I, LPIN2, NUP35, SLC1A5, MIPEP, CREBBP, SF3B1, SF3B2, NSMCE4A, CWC25,
CFAP119, UQCC4, RGP1, KRT80, CCDC137, STX18, TECR, UFL1, CNP, AHNAK2, RSBN1L, OTUD5, OTUD3, SPIB, RAD17, PLEKHA3, UBN2, CC2D1A, STUB1, CAPN1, SEPTIN12, PRRC2C, CDV3, BCL11A, FKBP4,
FKBP3, C9orf78, BRIX1, HPS3, ARID1A, SUDS3, MRTFB, EIF4H, EFNB1, PI4KB, OXSR1, SND1, RPL10L, USP2, PSPH, MYO5C, GBP5, KNOP1, STAT1, HTATSF1, ALDOA, ALDOB, ZNF70, ZNF76, CPS1,
SPATS2, PHF20L1, NSRP1, ITGA3, ITGA5, ITGA7, UFSP2, INKA2, ITGAX, ITGAV, SLC36A4, RLF, CRTAP, CPEB4, SRBD1, OPA3, AAAS, SAGE1, AAGAB, ZNF112, PRKAR2B, ITGA2B, PHACTR4, PHACTR2, OGFR,
TIMM44, ERGIC2, ERGIC3, SPG21, GSDMA, DLGAP5, FBXL14, OIP5, PTPN18, PTPN12, PTPN14, LYAR, TRAPPC6B, FOXS1, CHMP7, CHMP5, TDG, LRRC27, CIP2A, LRRC23, MPDU1, LRRC20, FBXL9P, LPCAT4, LPCAT3,
TAGLN, CCDC174, CCDC175, BBOF1, EBP, SEC61A1, RAB3GAP2, RAB3GAP1, SGSM3, KDM1A, KDM1B, BTG2, BTG1, SRD5A3, GGA1, GGA2, FHOD1, PSMB7, PSMB5, PSMB4, PSMB2, TRIML2, NACC1, SH3KBP1, EVI2B,
FOXN2, SNAP91, PIMREG, CIBAR1, SYCE1, TP53I3, RALBP1, ZNF839, LRIF1, SLC17A9, SLC17A5, ITCH, COBLL1, HOXB13, IFT81, PPP3CA, GPATCH2, MTCH2, MTARC1, SMPD2, BRIP1, TTC28, TTC24, TTC23, ENO3,
SRRD, MCL1, SORBS1, SORBS3, ODC1, FKBP15, FKBP11, FBXO11, CCDC71, STEEP1, RADX, RMI2, UNC5C, CCP110, SDR42E1, ALOX12B, EPB41L5, ACSS3, ACSS2, GSDME, LRRN1, ZBTB7B, DKK1, C14orf119, DNPH1,
UFD1, ILF3, BOC, DENND2D, PPP1R26, NGLY1, ZCCHC24, OTULIN, ANKS1A, ADAM17, U2AF1L4, NDEL1, SP140L, TC2N, FAM151B, FAM151A, CDC34, CDC37, PGLS, CCNA2, DYNC1I2, SKA3, SKA2, PPP1R13L, PYY,
LAMB1, LAMB3, LAMB2, MPHOSPH9, MPHOSPH8, MPHOSPH6, ASTN2, MGA, ADSS2, SAMD4A, SAMD4B, ZW10, RSRC1, RSRC2, ARHGAP40, NUP107, CDC42EP3, CDC42EP2, CDC42EP1, CDC42EP4, ABI1, TESC, IL24, TIMP1, CLINT1,
ADCY6, ADCY3, ADCY9, CLBA1, XRCC5, XRCC4, XRCC6, MEIS3, MEIS2, MEIS1, C20orf96, ELAC2, MACROH2A2, ADCY10, BHMT, MCCC1, ACACB, ZDHHC3, LHPP, GLT8D1, REG1A, REG1B, OSR1, BCL6, BCL3,
NPEPL1, CLMN, MTM1, SERPINB8, SERPINB1, SERPINB3, FAM76B, EXD3, EXD2, ELP5, ELP2, SPRYD4, SPRYD7, KLHDC4, KLHDC1, HDDC2, HDDC3, SPATA12, C11ORF48, CSTPP1, HFE, KCNJ5-AS1, ZNF213, GPR142, SLC7A6,
RIN2, MMS19, ZNF419, ZNF415, GLIPR2, ZNRD2, POU4F3, ACTN2, HEMK2, ABLIM1, GPR157, ARB2A, GSTZ1, SPART, NAPEPLD, CRYZL1, NAT9, TMEM258, LYSET, SIPA1L2, SLC35F5, SLC35F2, MPC1, TSPAN12, TSPAN14,
TSPAN15, TMUB1, SYNCRIP, MMAB, ALG8, PDXK, ALG2, TRAPPC14, KLHL17, KLHL18, SLK, MEAF6, NOTCH3, DYNLT2B, RAPGEF1, RAPGEF3, SNRPD3, SNRPD2, NMBR, IFT43, IFT46, PIERCE1, CAPS2, ADIPOR2, MARK4,
MARK3, IGBP1, TPD52L2, TPD52L1, EFCAB11, EFCAB13, EFCAB14, WDR13, WDR12, WDR17, WDR18, FAM204A, USP9X, SPMIP3, NKX6-1, KCTD10, KCTD17, KCTD18, H6PD, SLC25A30, CHMP6, EEIG2, EEIG1, AGPS, C8orf33,
CFAP418, SSRP1, C3orf62, GPC2, GPC5, GPC6, NSD2, ALDH3A1, EDC4, ATXN3L, MYO19, ANAPC5, ANAPC7, PSMD14, PSMD13, PSMD12, RTF2, NMI, LEUTX, MOB2, NHSL3, CHPF, DHX29, ZFHX4, DENND10,
RAB27B, PABIR2, CYP2D6, DHX40, TRIM2, TRIM5, TRIM7, PPA2, NUP62, SIPA1, RMND1, PPAT, CCDC171, NFYB, NLE1, SKIL, CYTH1, CYTH3, DPH3, SPAST, PAH, TAF4B, DCT, TRPT1, ARCN1,
AEN, CEP128, EIF4EBP1, YBEY, INTS11, RILPL1, RILPL2, C16orf46, LYPD5, RGS5, RGS7, FSD1L, CDK2AP2, MRPS7, MRPS5, IFI30, FAT3, LSM6, AKR7A2, MARCHF10, PLCD3, PLCD1, H1-4, H1-2, SOS2,
CAB39, BCL2L14, BCL2L13, BCL2L12, GTF2H1, ALDH1B1, RYK, BLOC1S6, SLC38A5, SLC38A7, SLC38A6, SLC38A9, NCOA3, NCOA6, NCOA7, NCOA5, CISH, SREK1, ERG, CBLL1, ERH, RTL5, DEXI, IDI1, IPMK,
UBXN10, UBXN11, FCHSD1, FCHSD2, HIGD2B, MESD, OSTM1, FANCG, FANCE, FANCL, ADGRD1, HOXA3, HOXA2, CIAO3, MTX1, LIAS, ATP10D, CDPF1, WWP1, TPI1, CTSH, CTSA, CTSV, AFF4, UBA5,
PWP2, PWP1, PHF23, RPAIN, PNO1, GPR61, RPAP2, POGK, SDS, PRUNE2, IP6K2, ACOT13, NFKBID, BLTP2, DLX5, GATAD1, PDGFC, VAV1, TP63, PYGO1, PYGO2, FERMT2, DNAAF10, WDR91, SYNGR2,
USP6NL, USP11, USP15, USP18, INPP1, UBAC2, UBAC1, RHBDD2, RPL7A, CHCHD7, CHCHD5, ZNF512, ZNF510, ZNF516, HNMT, TMTC2, TSPYL4, TSPYL2, XIRP1, VWF, GARRE1, B4GALNT4, C18orf32, FOXP4, NRP1,
STRAP, UBL4A, SIGLEC10, KIFC2, KIFC1, PROS1, NCKAP5L, TNKS2, HS6ST1, HS6ST2, AGAP2, BASP1, YWHAH, YWHAB, YWHAG, FCRLB, CHST11, CHST10, ROCK2, LRRC7, MORN4, PLD2, RRP8, DOCK1, ZNF75D,
ACSBG2, TNFRSF12A, SCNN1D, TSLIG3B, SCUBE2, SMIM14, PPIG, PPID, PPIB, FGF1, DCPS, PTHLH, THEMIS2, TPPP3, PIR, ANKRD52, ANKRD50, KBTBD7, KBTBD4, KBTBD2, FAM91A1, RBM23, RBM28, ARL3, ARL2,
ARL6, RRM2, TSR3, TSR2, NECTIN1, PIDD1, RWDD2A, SLC4A7, SLC4A3, SLC4A2, DCTN2, DCTN3, KNTC1, BROX, MXRA7, IGSF3, ITGB2, ITGB5, ITGB7, ITGB8, SLC37A1, KCNA10, NRDE2, MAP3K20, ALDH5A1,
SPTY2D1, TCTA, CASD1, BLTP3B, RNASEH2A, RNASEH2B, NEIL1, AHI1, C1QBP, RAD54L, ABCB1, ABCB7, ABCB6, ABCB8, SNRNP200, GADD45B, ZYG11B, ZNF276, ZNF275, ZNF274, CTXN1, MAML2, MAML1, HERC3, HERC6,
PRR33, SHFL, MKNK2, OSBP2, LRP4, STIM1, STIM2, MAP2, MAP7, CAMLG, PTPN23, SERPINI1, FANK1, C6orf132, EBPL, TOM1L2, ANKMY1, ANKMY2, MYCBP2, TBX2, SUPT4H1, EED, MAPKAPK5, MAPKAPK2, SAMD9,
LRRC14, LRRC10, EXOC3-AS1, SGF29, CCDC106, TTC21B, SPATA9, AP5Z1, AFG2A, NTMT2, FGFR1OP2, ARFRP1, KDM2A, TRAPPC9, TRAPPC8, TRAPPC1, TRAPPC3, TRAPPC4, TSLIG2, WDCP, C2orf42, FOXM1, GDAP2, GDAP1, ILDR2,
NADSYN1, GATD1, CDCA7, CDCA5, CDCA8, RSF1, SPRED1, SPRED2, RELB, KLK5, ZNF846, COPS8, COPS2, COPS6, COPS4, COPS5, ZNF593, ZNF599, FDFT1, FAM135A, IGF2, FBXL20, SSB, TEX15, THYN1,
NTF3, UGDH, TSEN54, CXADR, SLC75A1, GALNS, TTC17, TTC13, EPGN, SLC31A2, ZFP90, EGR1, DALRD3, INF2, PROK1, PTDSS1, PTDSS2, CNTD1, ZEB1, OBSL1, FBXO45, FBXO43, FBXO42, SFRP5, KIAA1217,
CEMIP, EPCAM, COL6A1, WBP1, TCEAL9, WBP4, KLK10, MORF4, C8orf82, LRRK1, MRPL10, MRPL17, MRPL18, SNCG, SNCB, RNF126, RNF125, RNF121, GPN3, NBN, NFKB1, NFKB2, SIAH1, PDZRN3, DDX24,
TWSG1, P2RX4, HSPBP1, RMDN2, RMDN3, DENND1C, DENND1B, DENND1A, DIS3, BAP1, ZCCHC10, RTL4, FBH1, FBXW10B, SLC45A4, PTGR1, IFRD1, CEP112, BPNT2, FZD10, CHKB, MRI1, MAPK1IP1L, DST, DSE,
PDAP1, SLC22A23, ZNF83, ZNF81, SCARF2, TRPC4AP, CCDC77, IMMP2L, NFATC2, NFATC4, GFER, CYP26B1, SRRT, VPS53, PVR, FAM219B, NRIP1, CDKN2AIP, OCIAD1, SH3GLB1, CHERP, HELQ, MYADM, TEKT5, KIAA0753,
SAFB2, SEC14L1, UPF1, KRT6B, IL13, IL15, EFHD2, ABHD12B, ZDHHC20, ZDHHC23, MS4A8, ZNF140, DNTT, ZNF146, MAGOH, SOD1, PKIG, NIT2, TYSND1, KANSL1L, LIAT1, ZFTRAF1, NUP155, MAPK3, THNSL1,
ZC3HC1, SYNPO, ALMS1, ATRNL1, MBTD1, CTCF, HSCB, ZNF426, ZNF428, CCDC186, NEDD8, P2RY11, SFR1, DAB2, WNT7A, CSRNP1, COX6C, BUB1, OGT, TMEM134, TMEM138, C19orf44, XK, ANKFN1, COQ5,
FCHO1, PNPO, LIMCH1, CLDND1, RIC8B, PHF8, WWC2, PHF6, PHF7, PHF2, RABAC1, C2CD4B, RPS26, RPS24, RPS23, RPS28, RPS29, ATRX, CHMP1A, PREB, PREP, C22orf46P, TTC9C, NOSIP, ENTPD5,
ENTPD1, SNAPC5, TNFRSF10A, ZFP14, PROCR, KIF3B, KIF3C, STAMBP, CGB8, CGB7, CGB2, EMP2, TMSB4X, SVBP, CCDC22, CCDC24, KCTD21, CIAO2B, CEBPZ, APBB3, BCLAF3, WDR7, WDR6, WDR4, SNX33,
SNX32, TRIM52, CCNDBP1, HSD17B1, ALDH3B1, PSKH1, PEBP1, CEP192, TNFRSF21, PROSER2, HTATIP2, SLX4IP, SLC29A2, SLC29A1, GNL3L, RFC4, RFC1, CBX8, CBX7, CBX6, CBX4, CBX3, CBX2, CBX1, ACADSB,
DNAJC15, SHOC2, ERCC1, ERCC2, ERCC4, KDF1, MRPS15, MRPS14, MRPS11, MRPS10, TMEM131L, PFKL, PRIMPOL, THOP1, CLEC4G, CLEC4E, SSR1, SSR3, CTTNBP2NL, KLHDC10, FASTK, B9D1, PAGE1, RPP25L, MBP,
PLAAT1, CKAP4, BCL2L1, ITSN2, NEGR1, FAM193B, AFAP1L1, SLAIN2, CPA2, CPA4, CLMB, ARG2, ABL2, BAIAP2L1, PLGRKT, TADA1, TADA3, CD55, SRP54, KDM8, SRA1, SPATA2, SPATA7, SPATA6, PTRH2,
CTBP2, MFSD11, GTF3C1, MFSD12, GAR1, FRAT2, SIGIRR, MTIF3, MTIF2, MIDEAS, AKNAD1, FAM20C, AGGF1, EEA1, NIPAL3, CHID1, AHCTF1, ARL2BP, CHM, RINT1, SERINC1, AJM1, KXD1, NPFFR2, ABTB2,
CIPC, TRADD, RPS6KB2, BUD13, OTUB1, NPTN, DCAF7, DCAF4, CNTNAP1, POLR3F, POLR3G, POLR3K, POLR3H, DNMT1, MTPAP, FOXJ2, CDK11A, SCRN3, SCRN1, TMEM205, KIAA1328, MPND, OAZ2, OAZ1, DVL2,
DVL3, ADAM2, EEF1D, IL20RA, RPL8, RPL9, RPL4, RPL5, RPL3, FEN1, SCD, TMEM65, TMEM68, UGT8, PAXBP1, ZNF628, ZNF622, APAF1, BRWD3, ACVR1, HOOK2, HOOK3, OARD1, ZSCAN12, ZSCAN16,
ENOX2, WDR41, WDR47, PTF1A, C5orf22, C5orf24, MKRN1, ACO1, MKRN3, MKRN2, C1orf159, CFAP107, LHFPL2, KIF21A, MCAM, PRKD1, PRKD3, ITM2B, KLF7, KLF5, KLF4, KLF9, MCTS1, REST, SFSWAP,
POU1F1, VPS25, ADNP2, ZNF540, ZNF543, MAP3K19, ZNF549, VPS29, RARB, NMT2, PHGDH, LRRIQ3, CEP15, TIGD4, KIAA1958, MRPS18C, MTREX, AMOTL1, DNAJC17, DNAJC13, DNAJC11, DNAJC18, EDF1, SUPT16H, SCML2,
IER3IP1, TPGS2, KIAA0319L, EVX2, PRAMEF12, EME1, PCNX4, PCNX2, METRN, HARS1, FIS1, ZMIZ2, RNFT1, ELOF1, MFHAS1, DHX15, DGCR8, ZNF782, ZNF787, ZNF786, RPP40, SMIM20, RHOT2, PGS1, UBE3B,
UBE3C, UBE3A, MTFR1, MTFR2, GLOD5, GLOD4, GCH1, CNKSR2, TBC1D19, TBC1D13, TBC1D16, TBC1D15, AUTS2, ELP1, ZBED4, DKC1, MXI1, SCFD1, FAM222A, FAM222B, MEN1, OTUD7A, OTUD7B, STAMBPL1, TTI1,
QSOX2, QNG1, KIF9, LAPTM4B, ESYT2, IFI44, EVA1A, EVA1B, EVA1C, PALM, LAYN, GPBP1, ANKRD13C-DT, DSCC1, PRSS8, RB1, MAT2A, PXMP4, COPS9, KLRB1, AQP4, GUCY1B1, BTNL8, RACK1, FHL1,
PAWR, RAD51B, COL21A1, TYMSOS, KCNS3, TP53BP1, ARHGAP42, DARS1, GLRX5, GLRX2, GLRX3, PIH1D2, PIH1D1, S100A11, S100A10, S100A13, S100A12, S100A16, KLHL8, MAMDC4, TCTN3, TCTN1, SYNE1, OTC, UBQLN1,
UBQLN4, DAPK1, ULK4, TNR, STK11, SV2A, GRB14, HSD17B13, BMAL1, HEATR5B, ARNT2, MYBBP1A, EFCAB7, RAD51AP1, PSMD5, PSMD1, PSMD3, PSMD2, DHDDS, COPS7B, SPIRE1, DKK3, SPIRE2, RABGGTA, KDM7A,
ADCY7, CEP350, YEATS2, RAD54L2, GANC, HDAC5, HDAC7, TMEM161A, KIAA1549L, CDT1, TRAPPC11, TRAPPC13, CST6, CSTA, CMC4, SRCAP, CEBPB, CEBPG, CRNN, TOMM40, EPB41L4B, CERS6, CERS5, CERS2, CERS3,
TFB2M, MAN1A1, MAN1A2, PRDM4, IKBKG, SYNC, MGME1, ZFAND2B, MAN2A1, SYN1, DDX60, C18orf63, MALT1, DNAH14, AHDC1, EDN1, EDN2, UBE2L6, KCNA6, PREX1, NOL4L, STON2, RGS14, RGS10, UTP3,
SAMTOR, TEX47, VANGL1, ANKAR, BTN2A2, BTN2A1, TTLL12, PLAU, PLAT, PMM1, ZNF701, ZNF707, ZNF706, DHX8, XPC, GTSE1, NSL1, DENND4B, PHLDA2, TIPRL, SMAD7, GOLPH3L, SMAD1, ERICH1, TCEA2,
TCEA1, CUEDC1, CUEDC2, PNN, CNPY3, APP, RFX7, RFX3, APC, TMEM179B, TARS2, IGFBP7, CLIC4, CLIC3, ZNF7, ZNF2, ZNF8, CDC5L, SBDS, NSUN5, NSUN6, BRDT, BRD8, BRD9, BRD4,
ZSCAN9, ZSCAN2, DNAJB12, DNAJB14, VILL, ATOSA, ATOSB, CFAP36, AKIRIN1, ASAP1, ASAP2, CSNK1G2, OLR1, SRRM3, TM2D2, TM2D3, OGFRL1, RSBN1, ARHGAP23, ARHGAP22, ARHGAP26, ARHGAP29, RBFA, C14orf93, IL4R,
DYNC1LI1, EFHC1, ABCG1, PKD2, ZNF133, ZNF134, KCNK6, SH3BGR, VWDE, MFGE8, DAZL, GTF2F2, ALPK1, MAU2, UBFD1, BIN1, TFG, CTNNBIP1, KIAA1549, LRRC40, LRRC42, LRRC47, FNDC9, PWWP2A, DRC12,
CCDC150, TASP1, PCED1A, CNTROB, PALM3, MANSC1, FCF1, ATP6V0A4, ATP6V0A1, ATP6V0A2, ATP5F1A, PODXL2, LLGL1, NANP, LMNA, BDH1, SPG11, MARCKS, TMEM109, SLC38A12, STAT6, COIL, CCM2, HLTF, KRT2,
KRT7, KRT8, DACT1, DACT2, TMCC1, TMCC3, SPTBN1, TFAP2A, TFAP2C, TFAP2B, SAMHD1, CRABP2, CHMP2A, RREB1, PHC1, PHC3, PHC2, ZNF367, GRK3, THAP12, VAX1, GP1BA, ALDH18A1, GLB1, PYCARD,
EIF5A2, UBE2D4, UBE2D2, UBE2D1, EDNRA, EDNRB, SAP130, APOB, APOO, VCF1, CCDC50, CCDC51, WASHC3, CCDC57, MIX23, NUFIP2, NUFIP1, FBXO34, FBXO33, MBOAT2, ALAS1, KIAA0513, CDCA7L, APBA2, MORC2,
MORC4, GPATCH2L, RAI1, LGALS3BP, TTBK2, ZNFX1, MAGEF1, HYLS1, DFFA, MRPL42, MRPL40, MRPL47, MRPL44, TRIP6, NEK4, NEK2, NEK8, NEK9, DHPS, CCDC8, STBD1, LAGE3, STAB2, TRMT2A, IMPACT,
AURKA, AURKB, ACADVL, CHN1, AXL, CAV1, SKAP2, SKAP1, MRPS26, MRPS25, MRPS23, JMJD4, ZHX2, MEMO1, PHOSPHO2, ZNHIT3, ZNHIT1, STK11IP, NFS1, FBXL3, DEK, MANEA, LRP5L, GBA2, ESAM,
ERMN, DMAC2L, ATP5PF, ATP5PD, ATP5PO, MPZL3, MPZL1, MAGEA11, MET, NHERF2, CLP1, DTWD2, DTWD1, CPD, CPE, CPQ, HHIP, KRT18, ZFP69B, TM9SF3, SPATS2L, NGFR, ACAA2, SUFU, PLA2G4A,
CMTM3, CMTM1, CMTM6, CMTM4, NDUFA12, NDUFA13, SIPA1L3, ALDH1L2, GNG2, RASGEF1A, SMYD4, TRDMT1, CLK2, CLK3, TMEM150A, MTO1, ACVR2B, LYSMD4, OMG, C11orf68, JHY, HSF1, KPNA6, KPNA3, KPNA2,
KPNA1, B4GALT3, SULT2B1, MTCL2, DOHH, CHAC2, ZMYND10, ZMYND11, ZMYND19, KRTAP25-1, PBXIP1, LIG4, NAV3, NAV2, LIG1, LIG3, MRM3, ZKSCAN1, ZKSCAN8, TMEM182, TMEM181, SLC68A1, TMEM187, TMEM186, TAF6,
TAF4, HMOX1, HMOX2, FNIP2, PSMA3, PDCD7, PDCD4, PRUNE1, RIOX2, ARFGEF2, RPIA, ITPRID2, MACO1, TMEM53, ZNF674, ZNF672, ZNF670, SNN, ACLY, MGST2, MGST1, LSR, LSS, PRSS54, LIN28A,
FOXO1, ARL11, ANGEL2, DHRS7B, MANBAL, EIF4E2, WDR70, WDR75, WDR74, WDR77, PRPF3, PRPF6, PCF11, ZFP69, ZFP64, ZFP62, C5orf15, CZIB, CALML5, CALML4, CREM, PDGFRB, RELCH, FAM234B, PCIF1,
NDOR1, AGRN, RABL3, PACRGL, RUFY1, RUFY3, RUFY2, TRIM24, TRIM25, TRIM21, TRIM22, PPDPF, DNAJC28, BAG1, UTP11, ATXN10, RAP1GAP2, ECM1, NAP1L4, NAP1L5, ABHD2, ABHD3, ABHD5, TWF1, TWF2,
AKAP11, GTF3A, AGO4, FAM120B, FAM120A, MAPK12, FZD1, FZD3, ASH1L, PICK1, MRTO4, LPXN, NUP43, ZNF654, TARBP2, PPCS, TBC1D20, ZNF382, C1RL, WDFY3, ANKRD37, SLF1, ANKRD39, MECR, AK9,
TBCC, TBCA, BCKDK, EXOSC1, EXOSC7, EXOSC4, TULP3, INCENP, SKP2, SKP1, LRRFIP2, SUN3, SEC11C, OMA1, PCYT1A, C5AR1, PRRX1, TNRC6A, CARD6, ERP29, ARHGEF2, ADIRF, BMP2K, MAEA, CDH2,
CACFD1, FAM53A, AHCY, PARL, DDX6, ZNF211, SLC7A5, SLC9B2, IPO8, IPO9, IPO4, STOX1, SHLD1, GABPB2, GABPB1, PAQR7, FADS3, CMPK1, CMPK2, PLOD1, ALDH6A1, NR2E1, DUS4L, JPH1, TYK2,
SLITRK5, PAPPA, PIK3C2A, LDAH, CEP70, CEP72, TANK, DLG3, SMG9, GREB1L, PELO, POTEJ, POTEI, POTEF, ARMCX6, ARMCX5, ARMCX4, CGGBP1, SF1, VPS9D1, PAFAH1B1, PAFAH1B2, STARD13, STARD9, BLVRB,
CERCAM, SHLD2, NAE1, TBCEL, PUS1, PUS3, ETS1, CHRM1, GLRX, MMP9, MMP2, TRAPPC2L, NGDN, IRF2BP2, IRF2BP1, IRF2BPL, USP38, USP31, SHMT1, USP37, PPFIBP1, KIF26B, SAAL1, BLTP3A, UBAP2L,
TNRC18, REV1, CTNND1, ZNF532, QSER1, SMOX, NPAS3, NPAS2, AP4E1, SNRNP40, PURB, C18orf54, CCDC28A, FSTL5, FSTL3, FSTL1, GSK3A, GSK3B, MSTO1, ZBTB1, AKR1A1, RNF220, MED31, CASC3, HECW2,
FGF13, TFAM, TMX4, TMX1, DAZAP1, CDC42SE2, APRT, LACTB, PUM2, RAD1, ZC3H8, ZC3H3, CIAO2A, ERAL1, APOL2, APOL1, DDX10, RPP14, URGCP, SMAGP, XYLT2, C4orf33, PDE5A, ITPK1, COMTD1,
MXD1, ASL, LAMP2, DUT, RPRD1A, CIAO1, PARP4, TRPM4, TRPM7, TRPM2, PARP1, EPN2, BCAS4, CD83, CD82, ZBED5, ZBED8, SCAND3, GALNT11, GALNT18, LIMK1, AFG3L2, KIAA0825, PTBP2, MYG1

Gene list: cell
The basic structural and functional unit of all organisms. Includes the plasma membrane and any external encapsulating structures such as the cell wall and cell envelope. (Gene Ontology, GO_0005623)
